Type II pneumocyte, Lung
Mus musculus, CellMarker 2.0

Cell Ontology: CL:0002063
Papers: Bleomycin induces strain-dependent alterations in the pattern of epithelial cell-specific marker expression in mouse lung. Toxicology and applied pharmacology 1997 (PMID 9070353) | Identification of two novel markers for alveolar epithelial type I and II cells. Biochemical and biophysical research communications 2004 (PMID 15184050) | Reconstructing lineage hierarchies of the distal lung epithelium using single-cell RNA-seq. Nature 2014 (PMID 24739965) | Lineage-negative progenitors mobilize to regenerate lung epithelium after major injury. Nature 2014 (PMID 25533958)
Tissue: Lung
Condition: normal

Marker genes (32):
- Chi3l1 (chitinase 3 like 1): reported as Chi3l1; single-cell sequencing (PMID 24739965)
- Lgi3 (leucine-rich repeat LGI family, member 3): single-cell sequencing (PMID 24739965)
- Retnla (resistin like alpha): single-cell sequencing (PMID 24739965)
- Mid1ip1 (Mid1 interacting protein 1 (gastrulation specific G12-like (zebrafish))): single-cell sequencing (PMID 24739965)
- Dlk1 (delta like non-canonical Notch ligand 1): single-cell sequencing (PMID 24739965)
- Lamp3 (lysosomal-associated membrane protein 3): experiment (PMID 25533958); single-cell sequencing (PMID 24739965)
- Hc (hemolytic complement): single-cell sequencing (PMID 24739965)
- Sftpb (surfactant associated protein B): single-cell sequencing (PMID 24739965)
- Fabp12 (fatty acid binding protein 12): single-cell sequencing (PMID 24739965)
- Lyz1 (lysozyme 1): single-cell sequencing (PMID 24739965)
- Cd36 (CD36 molecule): single-cell sequencing (PMID 24739965)
- Lyz2 (lysozyme 2): single-cell sequencing (PMID 24739965)
- Lcn2 (lipocalin 2): single-cell sequencing (PMID 24739965)
- Mlc1 (megalencephalic leukoencephalopathy with subcortical cysts 1 homolog (human)): single-cell sequencing (PMID 24739965)
- Scd1 (stearoyl-Coenzyme A desaturase 1): single-cell sequencing (PMID 24739965)
- Gabrp (gamma-aminobutyric acid type A receptor subunit pi): experiment (PMID 15184050)
- Egfl6 (EGF-like-domain, multiple 6): single-cell sequencing (PMID 24739965)
- Fasn (fatty acid synthase): single-cell sequencing (PMID 24739965)
- Glrx (glutaredoxin): single-cell sequencing (PMID 24739965)
- S100g (S100 calcium binding protein G): single-cell sequencing (PMID 24739965)
- Slc34a2 (solute carrier family 34 (sodium phosphate), member 2): experiment (PMID 25533958); single-cell sequencing (PMID 24739965)
- Sftpa1 (surfactant associated protein A1): single-cell sequencing (PMID 24739965)
- Soat1 (sterol O-acyltransferase 1): single-cell sequencing (PMID 24739965)
- Chsy1 (chondroitin sulfate synthase 1): single-cell sequencing (PMID 24739965)
- Surfactant protein C: experiment (PMID 9070353)
- Sftpc (surfactant associated protein C): experiment (PMID 25533958); single-cell sequencing (PMID 24739965)
- Bex2 (brain expressed X-linked 2): single-cell sequencing (PMID 24739965)
- Etv5 (ets variant 5): experiment (PMID 25533958); single-cell sequencing (PMID 24739965)
- Cxcl15 (C-X-C motif chemokine ligand 15): single-cell sequencing (PMID 24739965)
- Rab27a (RAB27A, member RAS oncogene family): single-cell sequencing (PMID 24739965)
- Il33 (interleukin 33): single-cell sequencing (PMID 24739965)
- Fabp5 (fatty acid binding protein 5, epidermal): single-cell sequencing (PMID 24739965)
